GO term: store-operated calcium channel activity
Species: Sus scrofa
Database: Gene Ontology annotations
Description: A ligand-gated ion channel activity which transports calcium in response to emptying of intracellular calcium stores.
Identifier: GO:0015279
Parent terms: is a calcium channel activity
Aspect: molecular function
Evidence codes: IBA biological aspect of ancestor; IEA electronic annotation

Genes annotated directly (4):
- STIM2 (stromal interaction molecule 2): enables, IEA
- TRPC5 (transient receptor potential cation channel subfamily C member 5): enables, IBA
- TRPC7 (transient receptor potential cation channel subfamily C member 7): enables, IBA
- F1SUY7: enables, IBA

Genes annotated directly: enables, IBA; IEA (7):
ORAI3 ORAI2 TRPC4 ORAI1 TRPC6 TRPC1 TRPC3
